# ETF1

Organism: Homo sapiens
Source: miEAA, miRTarBase mature

microRNAs (40):
hsa-miR-1297 hsa-miR-494-3p hsa-miR-26a-5p hsa-miR-1298-5p hsa-miR-20a-5p hsa-miR-6832-3p hsa-miR-3159 hsa-miR-5088-3p hsa-miR-940 hsa-miR-128-3p hsa-miR-449c-5p hsa-miR-17-5p hsa-miR-519d-3p hsa-miR-653-5p hsa-miR-204-5p hsa-miR-106b-5p hsa-miR-20b-5p hsa-miR-1306-5p hsa-miR-423-3p hsa-miR-205-5p hsa-miR-4287 hsa-miR-6893-5p hsa-miR-26b-5p hsa-miR-34b-5p hsa-miR-6513-3p
hsa-miR-3686 hsa-miR-4465 hsa-miR-552-5p hsa-miR-6808-5p hsa-miR-4736 hsa-miR-7107-3p hsa-miR-125b-5p hsa-miR-302c-5p hsa-miR-4685-3p hsa-miR-6753-3p hsa-miR-1910-3p hsa-miR-6511a-5p hsa-miR-211-5p hsa-miR-2682-5p hsa-miR-93-5p
